Gene-disease associations from all sources, text mining included, DisGeNET
Organism: Homo sapiens

EMG: myotonic discharges: CLCN1, SCN4A, SGCG, GNE
EMG: myotonic runs: CLCN1, SGCG, ANO5
ENCEPHALOCARDIOMYOPATHY, MITOCHONDRIAL: TRNW
ENCEPHALOPATHY DUE TO DEFECTIVE MITOCHONDRIAL AND PEROXISOMAL FISSION 2: MFF
ENCEPHALOPATHY, ACUTE, INFECTION-INDUCED (HERPES-SPECIFIC), SUSCEPTIBILITY TO, 1: UNC93B1
ENCEPHALOPATHY, ACUTE, INFECTION-INDUCED (HERPES-SPECIFIC), SUSCEPTIBILITY TO, 5: TRAF3
ENCEPHALOPATHY, ACUTE, INFECTION-INDUCED (HERPES-SPECIFIC), SUSCEPTIBILITY TO, 6: TICAM1
ENCEPHALOPATHY, ACUTE, INFECTION-INDUCED (HERPES-SPECIFIC), SUSCEPTIBILITY TO, 7: IRF3
ENCEPHALOPATHY, ACUTE, INFECTION-INDUCED (HERPES-SPECIFIC), SUSCEPTIBILITY TO, 8: TBK1
ENCEPHALOPATHY, ACUTE, INFECTION-INDUCED, SUSCEPTIBILITY TO, 3: RANBP2
ENCEPHALOPATHY, ACUTE, INFECTION-INDUCED, SUSCEPTIBILITY TO, 4: CPT2
ENCEPHALOPATHY, LETHAL, DUE TO DEFECTIVE MITOCHONDRIAL AND PEROXISOMAL FISSION: DNM1L, DYM, YARS2
ENCEPHALOPATHY, NEONATAL SEVERE, DUE TO MECP2 MUTATIONS: MECP2
ENCEPHALOPATHY, NEONATAL SEVERE, WITH LACTIC ACIDOSIS AND BRAIN ABNORMALITIES: LIPT2
ENCEPHALOPATHY, PROGRESSIVE, EARLY-ONSET, WITH BRAIN ATROPHY AND SPASTICITY: TRAPPC12
ENCEPHALOPATHY, PROGRESSIVE, EARLY-ONSET, WITH BRAIN ATROPHY AND THIN CORPUS CALLOSUM: TBCD
ENCEPHALOPATHY, PROGRESSIVE, EARLY-ONSET, WITH BRAIN EDEMA AND/OR LEUKOENCEPHALOPATHY: NAXE
ENCEPHALOPATHY, PROGRESSIVE, WITH AMYOTROPHY AND OPTIC ATROPHY: TBCE
ENCEPHALOPATHY, PROGRESSIVE, WITH OR WITHOUT LIPODYSTROPHY: BSCL2, HNRNPUL2-BSCL2
EPIDERMAL NEVUS WITH UROTHELIAL CANCER, SOMATIC: HRAS
EPIDERMODYSPLASIA VERRUCIFORMIS, SUSCEPTIBILITY TO, 1: TMC6, TMC8
EPIDERMODYSPLASIA VERRUCIFORMIS, SUSCEPTIBILITY TO, 2: TMC8
EPIDERMODYSPLASIA VERRUCIFORMIS, SUSCEPTIBILITY TO, 3: CIB1
EPIDERMODYSPLASIA VERRUCIFORMIS, SUSCEPTIBILITY TO, 4: RHOH
EPIDERMOLYSIS BULLOSA PRURIGINOSA, AUTOSOMAL DOMINANT: COL7A1
EPIDERMOLYSIS BULLOSA PRURIGINOSA, AUTOSOMAL RECESSIVE: COL7A1
EPIDERMOLYSIS BULLOSA SIMPLEX WITH NAIL DYSTROPHY: PLEC
EPIDERMOLYSIS BULLOSA SIMPLEX, AUTOSOMAL RECESSIVE (disorder): DST, KRT5, KRT14, PLEC
EPIDERMOLYSIS BULLOSA SIMPLEX, AUTOSOMAL RECESSIVE 1: KRT14, KRT5
EPIDERMOLYSIS BULLOSA SIMPLEX, AUTOSOMAL RECESSIVE 2: DST
EPIDERMOLYSIS BULLOSA SIMPLEX, DOWLING-MEARA TYPE, WITH SEVERE PALMOPLANTAR KERATODERMA: KRT5
EPIDERMOLYSIS BULLOSA SIMPLEX, GENERALIZED, WITH SCARRING AND HAIR LOSS: KLHL24
EPIDERMOLYSIS BULLOSA SIMPLEX, GENERALIZED, WITH SEVERE PALMOPLANTAR KERATOSIS: KRT5
EPIDERMOLYSIS BULLOSA, JUNCTIONAL, LOCALISATA VARIANT (disorder): ITGB4, LAMA3, LAMB3, LAMC2, COL17A1
EPIDERMOLYSIS BULLOSA, NONSPECIFIC, AUTOSOMAL RECESSIVE: EXPH5, ITGA3
EPIDERMOLYSIS BULLOSA, PRETIBIAL, AUTOSOMAL RECESSIVE: COL7A1
EPILEPSY, CHILDHOOD ABSENCE, SUSCEPTIBILITY TO, 2: GABRG2
EPILEPSY, CHILDHOOD ABSENCE, SUSCEPTIBILITY TO, 5: GABRB3
EPILEPSY, CHILDHOOD ABSENCE, SUSCEPTIBILITY TO, 6: CACNA1H
EPILEPSY, EARLY-ONSET, VITAMIN B6-DEPENDENT: PLPBP
